Organism: Homo sapiens
Source: Harmonizome dataset GAD Gene-Disease Associations
Set type: disease
Association: gene-disease associations curated from genetic association studies
Measurement: genetic association by data aggregation from genome-wide association and other genetic association studies

Genes (90):
- UPF2 (UPF2 regulator of nonsense mediated mRNA decay)
- TERT (telomerase reverse transcriptase)
- NRDC (nardilysin convertase)
- PKHD1 (PKHD1 ciliary IPT domain containing fibrocystin/polyductin)
- RNASEL (ribonuclease L)
- SLC22A3 (solute carrier family 22 member 3)
- ZNF280B (zinc finger protein 280B)
- SLC9C2 (solute carrier family 9 member C2 (putative))
- SLC8A1 (solute carrier family 8 member A1)
- PIP4K2A (phosphatidylinositol-5-phosphate 4-kinase type 2 alpha)
- EVC (EvC ciliary complex subunit 1)
- DMRT1 (doublesex and mab-3 related transcription factor 1)
- RAD50 (RAD50 double strand break repair protein)
- TNC (tenascin C)
- ELAVL2 (ELAV like RNA binding protein 2)
- CRACD (capping protein inhibiting regulator of actin dynamics)
- FHIT (fragile histidine triad diadenosine triphosphatase)
- TMTC2 (transmembrane O-mannosyltransferase targeting cadherins 2)
- GSTP1 (glutathione S-transferase pi 1)
- HAPLN1 (hyaluronan and proteoglycan link protein 1)
- CEP152 (centrosomal protein 152)
- HNF1B (HNF1 homeobox B)
- USH2A (usherin)
- ABLIM2 (actin binding LIM protein family member 2)
- CTDSPL (CTD small phosphatase like)
- PTPRM (protein tyrosine phosphatase receptor type M)
- TTC4 (tetratricopeptide repeat domain 4)
- KIF1A (kinesin family member 1A)
- RBMS3 (RNA binding motif single stranded interacting protein 3)
- FLVCR2 (FLVCR choline and putative heme transporter 2)
- ZNF652 (zinc finger protein 652)
- LMO7 (LIM domain 7)
- TNRC6B (trinucleotide repeat containing adaptor 6B)
- DNAH12 (dynein axonemal heavy chain 12)
- LMTK2 (lemur tail kinase 2)
- GSTM1 (glutathione S-transferase mu 1)
- MRE11 (MRE11 double strand break repair nuclease)
- ACOXL (acyl-CoA oxidase like)
- CCDC178 (coiled-coil domain containing 178)
- MDC1 (mediator of DNA damage checkpoint 1)
- UBE3A (ubiquitin protein ligase E3A)
- FGF10 (fibroblast growth factor 10)
- BAIAP2L1 (BAR/IMD domain containing adaptor protein 2 like 1)
- MLPH (melanophilin)
- SGCZ (sarcoglycan zeta)
- CTBP2 (C-terminal binding protein 2)
- TSEN2 (tRNA splicing endonuclease subunit 2)
- PER3 (period circadian regulator 3)
- CRY2 (cryptochrome circadian regulator 2)
- CSNK1E (casein kinase 1 epsilon)
- RNASE9 (ribonuclease A family member 9 (inactive))
- BRCA1 (BRCA1 DNA repair associated)
- ANK2 (ankyrin 2)
- DYSF (dysferlin)
- AR (androgen receptor)
- HTT (huntingtin)
- PER1 (period circadian regulator 1)
- RFX6 (regulatory factor X6)
- JAZF1 (JAZF zinc finger 1)
- H2AX (H2A.X variant histone)
- ROBO4 (roundabout guidance receptor 4)
- VTI1A (vesicle transport through interaction with t-SNAREs 1A)
- PDLIM5 (PDZ and LIM domain 5)
- GIMAP8 (GTPase, IMAP family member 8)
- FSTL5 (follistatin like 5)
- NPAS2 (neuronal PAS domain protein 2)
- ERCC2 (ERCC excision repair 2, TFIIH core complex helicase subunit)
- FOXP4 (forkhead box P4)
- BIK (BCL2 interacting killer)
- ATM (ATM serine/threonine kinase)
- ZBTB38 (zinc finger and BTB domain containing 38)
- CCHCR1 (coiled-coil alpha-helical rod protein 1)
- EEFSEC (eukaryotic elongation factor, selenocysteine-tRNA specific)
- PLEKHA7 (pleckstrin homology domain containing A7)
- ABLIM1 (actin binding LIM protein 1)
- ANXA13 (annexin A13)
- KIF13A (kinesin family member 13A)
- LDAH (lipid droplet associated hydrolase)
- VWDE (von Willebrand factor D and EGF domains)
- SPATA16 (spermatogenesis associated 16)
- LIG4 (DNA ligase 4)
- GSTT1 (glutathione S-transferase theta 1)
- EHBP1 (EH domain binding protein 1)
- THADA (THADA armadillo repeat containing)
- ANK1 (ankyrin 1)
- EPHA10 (EPH receptor A10)
- SMYD3 (SET and MYND domain containing 3)
- EYS (EGF-like photoreceptor maintenance factor)
- ITGA6 (integrin subunit alpha 6)
- MSMB (microseminoprotein beta)

Set: prostatic neoplasms
